Lymphomatoid Papulosis
Homo sapiens, Rat Genome Database disease ontology annotations

Clinically benign, histologically malignant, recurrent cutaneous T-cell lymphoproliferative disorder characterized by an infiltration of large atypical cells surrounded by inflammatory cells. The atypical cells resemble REED-STERNBERG CELLS of HODGKIN DISEASE or the malignant cells of CUTANEOUS T-CELL LYMPHOMA. In some cases, lymphomatoid papulosis progresses to lymphomatous conditions including MYCOSIS FUNGOIDES; HODGKIN DISEASE; CUTANEOUS T-CELL LYMPHOMA; or ANAPLASTIC LARGE-CELL LYMPHOMA.

Identifier: DOID:9003867
Synonyms: Lymphomatoid Papuloses
Parent terms: is a primary cutaneous T-cell non-Hodgkin lymphoma
Evidence codes: EXP inferred from experiment

Genes annotated directly (3):
- FAS (Fas cell surface death receptor): EXP from CTD PMID:11594583
- TGFB1 (transforming growth factor beta 1): EXP from CTD PMID:11594583
- TNFSF8 (TNF superfamily member 8): EXP from CTD PMID:11594583
